PMC8449529-peerj-09-12171-s004.xlsx-Yoshihara Ovarian DOWN-Down-regulated Genes In Yoshihara Ovarian From The Oncomine Database
Homo sapiens, Enrichr library Rummagene signatures

Study: PMC8449529
Set type: gene sets mined from supplementary tables of open-access papers
Resource: https://rummagene.com/

Labelled down (635):
A2M, ABCG2, ABLIM3, ABR, ACKR3, ACTA2, ACTG2, ACTN1, ACVRL1, ADAM19, ADAM33, ADAMTS1, ADAMTS5, ADCY4, ADGRA2, ADGRE2, ADGRE5, ADGRF5, AEBP1, AKR1C1, AKR1C2, AKR1C3, AKR1C4, ALDH1A1, ALDH1B1,
ANG, ANGPTL2, ANKRD35, ANO1, ANTXR2, ANXA6, AOC3, AP1S2, APBB1, APOD, APOLD1, AQP1, ARHGAP10, ARHGEF25, ARID5B, ARMCX5-GPRASP2, ASB2, ASGR1, ATL1, ATP10D, ATP1B3, ATP8B2, AXL, BAG2, BAG3,
BAHCC1, BAMBI, BATF3, BDKRB2, BEGAIN, BMERB1, BMP2, BOC, BTG2, C1QTNF2, C1QTNF5, C1R, C1S, C7, CAB39L, CACNA1C, CACNA1H, CALD1, CAMK1, CAMK2N1, CAV1, CAV2, CAVIN1, CAVIN3, CBX7,
CCDC107, CCDC3, CCDC80, CCIN, CCL19, CCL2, CCL21, CCL8, CCN1, CCN2, CCN5, CCND2, CCSER2, CD248, CD44, CD69, CDC42EP2, CDC42EP3, CDKN1A, CELF2, CFD, CFH, CFHR3, CFHR4, CFL2,
CFP, CGNL1, CHRD, CLDN5, CLEC14A, CLEC1A, CLEC3B, CLIP3, CNKSR3, CNN1, CNRIP1, CNTNAP1, COL15A1, COL16A1, COL1A2, COL3A1, COL4A2, COL5A2, COL6A1, COL6A2, COL6A3, COLGALT2, COX7A1, CPE, CPNE5,
CPQ, CPXM2, CREM, CRIM1, CRLF1, CRTAP, CRYAB, CSF3, CSGALNACT1, CSPG4, CSRNP1, CSRP1, CTSK, CXCL1, CXCL12, CXCL2, CXCL3, CYBRD1, DAB2, DACT1, DACT3, DCHS1, DCN, DCUN1D3, DENND2A,
DES, DIPK2B, DKK3, DLC1, DLG4, DLL1, DMPK, DNAJB4, DNAJB5, DOCK11, DPT, DSTN, DUSP1, DUSP26, DUSP5, DUSP8, DYSF, ECSCR, EFS, EGFL7, EGR1, EGR2, ELL2, EMCN, EMILIN1,
EMP1, EMP3, ENPEP, ENPP2, EPAS1, EPB41L3, EPS8, ERG, ERRFI1, ESAM, ETS2, F10, FAM110D, FAM241A, FAP, FAXDC2, FBLN1, FBLN2, FBLN5, FBN1, FBXL7, FCN1, FCN2, FERMT2, FEZ1,
FGF13, FGF7, FGL2, FGR, FHL1, FIBIN, FILIP1L, FLNA, FLNC, FMOD, FOLR2, FOLR3, FOS, FOSB, FOSL2, FOXC1, FOXN3, FPR1, FRY, FRZB, FSTL1, FSTL3, FXYD6, FXYD6P3, FYCO1,
G0S2, GABARAPL1, GABARAPL3, GADD45B, GADD45G, GALNT16, GALNT18, GAS1, GASK1B, GATA6, GDPD5, GEM, GFPT2, GGTA1, GIMAP1, GIMAP4, GIMAP5, GIMAP6, GIMAP8, GJA4, GJB3, GJC2, GLIPR1, GLIPR2, GLT8D2,
GNG11, GNG12, GPER1, GPIHBP1, GPNMB, GPR161, GPR183, GPR4, GPRASP1, GPRASP2, GRK5, GSDME, GSN, GSTM1, GSTM5, GUCY1A1, GULP1, GYPC, HABP4, HBA1, HBA2, HBB, HBD, HBEGF, HBQ1,
HEG1, HEPH, HEYL, HGF, HIC1, HIGD1B, HLX, HMCN2, HOPX, HPGDS, HSPA1A, HSPA2, HSPB2, HTRA3, ICAM1, ICAM2, ID2, ID3, IER2, IER3, IGF1, IGFBP4, IGFBP5, IGFBP6, IGFBP7,
IL34, IL3RA, IL4R, ILK, INPP1, INPP4B, IRAG1, ISLR, ITGA1, ITGA11, ITGA5, ITGA7, ITGB1BP2, ITIH5, ITM2A, ITPR1, JAM2, JUN, JUNB, JUND, KANK2, KANK3, KCNJ8, KCNK6, KCNMB1,
KIAA0513, KLF10, KLF2, KLF4, KLF6, KLF9, LAMA4, LAMB1, LATS2, LAYN, LGI4, LHFPL6, LHX6, LILRA1, LILRA2, LILRA3, LILRA4, LILRA6, LILRB1, LILRB2, LILRB5, LIMA1, LIMS2, LMCD1, LMO2,
LMOD1, LPP, LTBP1, LTBP4, LUM, LYNX1, LYNX1-SLURP2, LZTS1, MAF, MAFF, MAN1C1, MAOA, MAOB, MAP1A, MAP3K7CL, MAP3K8, MAPK11, MAPK12, MARCHF3, MARVELD1, MASP1, MATN2, MCAM, MCF2L, MEF2C,
MEIS2, MFAP4, MFRP, MGP, MICAL1, MICOS10-NBL1, MMP19, MMP23B, MMP28, MPRIP, MRAS, MRGPRF, MSC, MTURN, MXRA8, MYADM, MYH3, MYL9, MYOM1, NACAD, NAMPT, NAV1, NBL1, NDN, NDRG2,
NEDD9, NEFM, NES, NEXN, NFATC1, NFIA, NFIL3, NFKBIZ, NGFR, NIBAN1, NLRP1, NLRP3, NNMT, NOSTRIN, NOTCH4, NPNT, NPY4R, NPY4R2, NR2F1, NR3C2, NR4A1, NR4A2, NRN1, NRP2, NTRK2,
NUAK1, OLFML2B, OLFML3, OSR1, P3H3, PADI4, PALLD, PALMD, PAPSS2, PCDH12, PCDH17, PCDH18, PCOLCE, PCP4, PDE2A, PDE4B, PDGFA, PDGFRB, PDGFRL, PDLIM2, PDLIM3, PDLIM5, PDLIM7, PDS5B, PECAM1,
PER1, PHLDA1, PHLDB2, PI16, PIEZO2, PIK3R3, PIM1, PIP4P2, PKIG, PLA2G4C, PLA2G5, PLAGL1, PLPP1, PLPP3, PLPP7, PLS3, PLSCR4, PLVAP, PLXDC1, PMP22, POPDC2, POU6F1, PPM1K, PPP1R14A, PPP1R15A,
PRELP, PRKCH, PRKD1, PROCR, PRPH, PRRT2, PTGER4, PTH1R, PTN, PTPRB, RAB23, RAMP1, RAMP2, RASD1, RASIP1, RASSF2, RBP7, RBPMS, RCAN1, RCSD1, RECK, RFX2, RGCC, RGMA, RGS16,
RGS2, RGS5, RND3, RNF122, ROBO4, ROR2, RRAD, RUNX1T1, S100A8, S1PR1, S1PR4, SACS, SAMD4A, SBDS, SCARF2, SCHIP1, SDC2, SELENOM, SEMA6A, SERP2, SERPINF1, SERTAD1, SETBP1, SFRP1, SFRP4,
SGCA, SGCE, SGK1, SH2D3C, SH3D19, SH3PXD2A, SIK1, SLC12A5, SLC16A2, SLC19A2, SLC22A17, SLC24A3, SLC47A1, SLC47A2, SLCO2A1, SLIT2, SLIT3, SLMAP, SMARCA2, SMOC2, SMTN, SNAI1, SNAI2, SNCA, SNPH,
SNRK, SOBP, SOCS2, SOCS3, SOD3, SORBS2, SOX8, SPARC, SPARCL1, SPART, SPATA3, SPHK1, SPON2, SRGN, STARD13, STBD1, STK26, STOM, STX12, STX2, SULF1, SULF2, SVIL, SYNC, SYNE1,
SYNE3, SYNPO, TACC1, TAGLN, TAMALIN, TBX1, TBX3, TBXA2R, TCEAL1, TCEAL5, TCF4, TEK, TFF3, TFPI, TGFB3, TGFBR2, TGFBR3, THBD, THBS2, THY1, TIMP3, TIPARP, TLE2, TMEM158, TMEM200A,
TMEM204, TMEM47, TMEM59L, TMEM71, TMEM88, TNC, TNFAIP3, TNS1, TNS2, TNXA, TNXB, TPM1, TPM2, TPSAB1, TPSB2, TRPV2, TSHZ3, TSPAN5, TSPYL2, TUBB2A, TUBB6, TWIST1, VEGFC, VIM, VSIR,
VWF, WFDC1, YPEL4, ZBTB16, ZCCHC24, ZDHHC14, ZEB2, ZFP36, ZNF385B, ZNF521
